Organism: Homo sapiens
Source: Probes & Drugs

Targets (6):
- ADRA1A (adrenoceptor alpha 1A): biochemical pActivity 5.75; cellular pActivity 5.92
- ADRA1D (adrenoceptor alpha 1D): modulator
- ADRA2C (adrenoceptor alpha 2C): biochemical pActivity 4.89
- AR (androgen receptor): biochemical pActivity 4.77
- HTR1A (5-hydroxytryptamine receptor 1A): cellular pActivity 4.66
- KCNH2 (potassium voltage-gated channel subfamily H member 2): biochemical pActivity 4.77

Compound: TRIMAZOSIN
